# gametocyte (part 1 of 2)

Organism: Homo sapiens
Source: Harmonizome dataset TISSUES Text-mining Tissue Protein Expression Evidence Scores
Set type: tissue
Association: protein-tissue associations from automated text-mining of biomedical literature
Measurement: association by text-mining

A cell from which gametes develop by meiotic division, especially a spermatocyte or an oocyte. (BRENDA Tissue and Enzyme Source Ontology, BTO_0000996)

Genes (3809):
KRT83, NEK4, DHFR, DEFB107B, G6PD, GTSF1, DDX6, DRC4, NME1-NME2, SPATA19, NME2, NEK2, ANO7L1, CDK11A, SET, CD36, TMEM131, AQR, SSRP1, MEGF6, FMNL1, SCARB2, DHODH, SCARB1, HTN1,
PRDX2, DDX19B, ALDH18A1, SRL, WRAP73, SNX9, NOBOX, RPTOR, GYPE, CD164, TUBA1A, DHPS, RAD51C, KIF1B, PGLS, HDAC9, SLC67A1, GPLD1, IGHV3-30, PEG3, EIF2AK4, AMELX, KLHL2, AMELY, HRH1,
IGLV2-8, NANP, HM13, EPS15, HMGB2, CDC20, SLK, H2AC20, H2AC18, H2AC19, CRYGD, CDK7, AMBN, GK, SHMT2, TSPO, ALPG, ALPL, ALPP, SUMF2, DLD, TRIM37, SP3, ITGA3, ICAM1,
DSPP, JMJD6, DNAJB1, SLC32A1, BMP4, PTGDR, HDAC4, ENAM, DAZL, SHMT1, STAT2, GYPA, UBE2H, EEF1A1P6, C1QBP, ACR, STRA8, SHH, MMP20, FN1, NANOG, HSP90AA1, PCNA, CTSB, HAS1,
DDX4, GSS, CD2, MSX2, PIWIL1, EEF1A1, CPB1, MSH6, TGFB1, CFD, MTR, SYCP3, ADSL, POU5F1, SOX2, DNAH8, POU5F1B, KITLG, FGF10, BMP2, PTCH2, ZP3, FGF4, MSX1, TUFT1,
GNRH1, CDH1, ACP3, MNX1, CD9, FST, ESR2, GJA1, KLK4, NOTCH1, AMTN, ODAM, ZP2, PRM2, IZUMO1, DNTT, RUNX2, H3-3B, H3-3A, H3-7, PRM1, ALB, FUT4, SYCP1, GDF9,
CD44, FGF1, BGLAP, ESR1, ADAM2, DMRT1, ZP4, NOG, DPPA3, TNP1, SRY, H1-6, KRT14, ZBTB16, FSHR, SOX17, H4C3, H4C2, H4C1, H4C6, H4C5, H4C4, H4C12, H4C11, H4C9,
H4C8, H4C15, H4C14, TNP2, H4C13, H4C16, ZP1, PAX9, CDH2, AMH, GDNF, DNMT3A, DAZ1, AR, DAZ2, NASP, NANOS1, HEBP1, SP6, DNMT3L, PITX2, GATA4, IBSP, CFTR, NOTCH2,
TSPY1, CCNA1, LDHC, TP53, CDK1, TF, IGF1, CREM, FGFR2, NOTCH2NLA, FGF2, KLF4, ACRV1, CALM2, CALM3, CALM1, TSPY3, TSPY10, MEIG1, INHA, H2AX, SPP1, NANOS2, HSD3B1, MMP25,
CCNB1, PGK2, TDRD1, DNMT3B, MAGEA4, IFT122, PIWIL4, MOV10L1, TEX14, NES, SDC1, DNAJB6, GLB1, PTCH1, PLCZ1, TNC, ITGA6, LHCGR, HSPA4, GFRA1, SHBG, DPY19L2, SAGE1, SOHLH1, AKAP3,
BMP8B, GLI1, SPAG9, JAG1, HSPA2, SPATA16, BMP7, DPPA5, SPARC, SOHLH2, PIWIL2, BARX1, RBM44, NR6A1, SACK1H, AURKB, SPAM1, GPX4, SPEM1, YBX2, AFP, SMC1B, FAM20A, DICER1, PATE4,
PUM2, ACTB, FIGLA, ESPL1, DDX47, MAEL, DACT2, PGK1, DLX3, UTF1, RNF17, OSCP1, MTNR1A, ADAM28, ACTG1, NTF4, TDRD9, DKKL1, CASP3, CBARP, GOPC, LEF1, ODF1, ASTL, BSG,
BMP15, WNT5A, BAX, AFMID, DNMT1, ZPBP, STAU1, SPO11, DACT1, DHH, SLC10A6, MGAM, TEKT1, SP7, RAD51, MACROH2A1, SLC4A4, INS, CSNK2B, NGF, AQP7, VCAN, FGF9, SPIN1, CTNNB1,
FBXO43, ZFP42, TIMP2, PATE2, BGN, STAG3, IL1A, DDX3Y, DKK1, ADGRA3, SEBOX, FAM20C, SOX9, BMP8A, INCENP, SALL4, DCP1A, NECTIN1, LDHA, SPRY4, LSM14A, CLU, GJA3, TXNDC2, GAPDH,
ADAM18, MYBL1, PLK1, SMC3, CLSTN1, RPL21, SOD2, ANLN, OCLN, SEMA3A, SLC2A8, RBMY1A1, MLH1, FGFR1, LHX6, SUMO1, CTSD, TDRD5, JAG2, STK31, PTHLH, H1-1, SLBP, MECOM, GPX5,
GPX1, BCL11B, KHDRBS1, H2BC1, NELL1, IGF2R, TGFB3, CSF1, CIMAP1A, KLF10, GPER1, CYP26B1, RGMB, TSSK2, CLGN, PATZ1, NANOS3, CCNB3, DACT3, PRDM14, MET, NXF2B, NXF2, KRT8, WNT3A,
FOXL2, TERT, H2AB1, PRDM1, TEX101, UBE2B, DDX25, BNC1, NGFR, PDPN, PABPC1, CNTLN, FGF3, CEBPZ, IGF2, THY1, AQP8, KIFC1, TNFRSF11B, STAR, GGNBP1, SHKBP1, PDHA2, ZNF84, ODF2,
IPO5, LHX8, H2AB2, LDLRAP1, DSTN, AKAP4, SMCP, VCL, PLXNB3, SPEF2, SPPL2A, OSR2, BMP6, HSF1, AQP5, CRIPTO, UBE2A, CA2, ODAPH, SMAD2, TCFL5, CD46, PRSS42P, H2AC17, H2AC8,
H2AC4, H2AC11, SPATA6, ARHGAP6, LRWD1, H2AZ2, H2AC14, H2AC7, H2AC12, H2AJ, CATSPER1, MACROH2A2, SRC, SOSTDC1, COIL, PLK4, TJP1, ESYT2, CYP19A1, PARP2, RNF4, HNRNPDL, SMC6, PRL, MCM9,
DLL1, WNT11, KLHL8, AFDN, WNT6, ETV5, CSN1S1, RBMXL2, CRABP1, RAD21, UBE2S, SNRPN, GATA6, CDK2, CLDN11, ATM, CYP51A1, MEI1, CT45A1, SPAG4, ROCK1P1, BMP3, CBX1, HRAS, BRDT,
BUB1, ADCY2, SYCP2, WNT10B, GGN, TDRKH, H1-8, SDAD1, IZUMO1R, AHR, SLC4A2, MAGEB18, MMP2, KCNJ3, MSH5, FANK1, CAT, CLCN5, CALB2, ADAMTS10, CHRNA4, DNAH9, TAF7L, LAMP1, PERP,
HSF2, SLC2A2, RFX2, CTCFL, H1-2, CGN, CLCN7, PLA2G2C, ALKBH4, USP9Y, TEX11, GTF3A, KDM5B, SMR3B, CDC25A, DLX5, AXIN2, ZFY, ZAN, TSSK6, FOXA2, SPAG6, SOX1, CELSR1, TBPL1,
RECK, ATG12, SMAD5, TMEM225, FASLG, CA6, CNNM4, ALG11, PZP, FGF11, H1-7, HOOK1, CUL4B, TUBD1, HORMAD2, FABP9, TRIM27, NLRP14, CDK12, ROCK1, NUCLEOLIN, EPS8, SHB, BCAN, AKT1,
PIAS2, HACD1, LGR5, KCNJ2, CCNB2, TSKS, ZMYND15, PLXNC1, ANXA5, IFI30, CPEB1, S100G, KCNJ5, WDR72, CD79A, KCNA1, MCM7, ADCY10, QRICH1, CDC25C, OVGP1, SPATC1, CCNA2, CDX2, SLC7A5,
PGR, EIF4G1, PPA1, PLXNB2, HDLBP, RSPO1, MGP, CYP26A1, RBP1, LEFTY1, RUNX1, HNRNPC, GSTA2, RBM7, WDR7, FCRLB, ARID4B, BOK, HSPD1, HCN4, DAZAP1, ADAM15, RNASEH2A, GSTA1, H2BC26,
H2BC18, GSTA3, H2BC9, PCNT, FSHB, H2BC5, DMC1, GSTA4, WBP2NL, TENT2, MSH4, CCND2, PAIP1, SLC39A5, PRTG, CDKN2D, ITM2A, SMAD4, HMGB3, DPYSL4, SLC2A12, H2BC7, H2BC4, CFC1, TBP,
SLC20A2, USP26, TOPBP1, CTSL, ATRN, CHD3, CRABP2, TSC22D3, RHOXF2, NRTN, FGF8, ATP8B3, RBBP4, FRY, SGK1, FOXJ2, KCNJ16, MIF4GD, SMC5, B4GALT6, TCF4, KCNE1, MIXL1, NME5, YES1,
ZAR1, SOX3, GRIN2A, RARA, CRISP2, SPATA33, PTTG1, MCM2, PIKFYVE, SLCO6A1, CETN1, GATA2, DRC9, NEDD4L, AGAP2, SPATA17, FGF14, WDR20, CA11, CALB1, SPACA1, BPTF, LYZL6, SRSF2, KIF4A,
AURKC, PHEX, KCNJ1, NECTIN2, PRKN, SPA17, KCNA2, KCNQ1, UTP14A, WNT1, SHOX2, NAA10, MAK, SLC3A1, EVX2, CPSF3, AQP3, PLG, CD34, FHL2, ATG7, SLC22A6, GDF3, MLH3, LYZL1,
PARG, PXT1, NPM2, KCNA5, PPP1CC, PLK2, FZD3, UBB, BMPR1B, WEE1, MICAL2, CCNK, STAT3, DND1, SPANXA1, SPANXA2, AMFR, CNGA1, RBP2, KCNA4, EPPIN, HES3, AQP2, SFRP1, NLRP5,
CIB3, WNK4, SMARCA4, MCAM, KRT19, DLX4, NUP54, PAIP2, DPP7, H1-9P, ACVR2A, PDGFRA, HK1, ZGLP1, MYL2, MYOD1, SLC28A1, TRAF4, KRT18, FMR1, MTA1, L1TD1, PTPRF, SLC26A2, KCNJ4,
CDY1B, KLC3, BICD1, DDX24, DMRTB1, CSTF2T, BUB3, SNORA29, CDC42, UBA1, SLC30A1, SGK3, LDLR, SPATA18, CTCF, GRIN2B, SPAG5, HSP90AB1, KCNJ11, FSIP2, LAMC1, NOTCH4, SCN3A, ACTR3, MAGEA8,
RHOXF1, SLC2A1, NUMA1, CBX3, BTBD16, SGO2, KCNC1, UBR2, SEMA3F, WT1, AKAP11, SLCO1B1, SCN4A, MAGEB4, PYCR3, HSPB9, PDGFRB, SLC2A14, ABCC8, ESRRB, EGFR, GPR3, CALR, P2RX2, ZPBP2,
TMSB4X, CLDN1, GTF2A1L, ASF1A, RECQL5, KRT5, TESMIN, SCNN1G, HOXB4, INSL3, DLK1, HSFY1, HSFY2, WEE2, KLF1, MYH6, DLX1, SPATA12, SCN10A, GRIN2C, FLVCR2, CYP1A1, CBY2, GJB1, ADAD1,
BCL6B, ASB17, SPATA4, PRSS21, SPAG16, CADM1, DMRT3, PKNOX2, PARP1, KCNQ2, PRMT5, HTR3A, DPPA2, XPO1, ACRBP, AQP1, CATSPER4, SLC22A8, FGFR3, RSPH1, CANX, TNNT2, CDY1, RPL13A, KCNJ12,
TESK1, DCN, MAP2, FGF5, GRIA1, RHCG, GOLGA3, MYL12B, SLC28A2, BBOX1, WNK3, OMD, HSPA1B, SLC24A1, SLC26A9, TXNDC8, MEF2C, ASF1B, TDRD12, TET3, TRPV6, PRDM9, DDX3X, UNC50, DUSP13B,
WNT8B, GRIN2D, SLC9A3, PCSK6, KCNH2, MAN2A2, HAS2, FUT3, CENPE, SLC6A1, MESP1, WNT3, TAF4, KCNAB1, NID1, MYB, CATSPER2, SPRY1, SLC24A4, FTH1, ANK1, RPL10A, MAD2L1P1, ABL2, SLC6A18,
BUB1B, GYG1, RPS27A, HBA2, MTBP, ALAD, TYRO3, ACE, TAF10, MPG, DCTN1, AMHR2, PODXL, OAZ3, NPPA, KIT, KCNB1, MEPE, YAF2, FBXO5, FMN1, KCNMA1, SI, SLC1A5, MAGEC1,
TBX5, AVEN, CYP17A1, PHKA1, RACGAP1, PRKAR2A, JUN, GJA8, GCNT2, RXFP2, SLC39A14, MAU2, PARN, LYZL4, DNAJA2, DPPA4, FMN2, SLC26A8, AURKA, CEMP1, CDH5, RFPL4A, PHF13, YARS1, ATP1A4,
SPATA25, PFN3, TEKT3, EVX1, NODAL, DDT, PDE3A, CFL1, RFX4, BEGAIN, INHBB, FBLN7, RIMBP3, S100A10, PLXNA1, BCL2, MAD2L1, TRIM61, FTL, CDK4, RPS6, TNFAIP6, P2RX4, BCL2L1, TAF6,
SLC34A2, AKAP5, NEUROG3, MNS1, NTF3, MTFR2, UBC, SLCO1B3, PADI6, VEGFA, SUMO2, PSMC3, SCNN1A, PTPN11, ISL1, CCNY, TAP1, PRC1, CHRNA1, SPIRE2, HSPE1, HSD17B6, NKX2-5, KCNK18, CLNS1A,
TSPYL2, TES, FOXD3, H1-0, P2RX1, FZR1, APLN, KCNQ3, LHX1, INPP5A, KDR, STK11IP, GRK4, SPACA3, SCN8A, TNFSF11, SUN5, MIP, TAF3, RFX1, ARSA, DIDO1, TSPAN16, SLC1A6, SLC10A1,
SELENBP1, HES4, CBS, ATF7IP2, SLC3A2, RB1, SLCO1C1, USP2, ACVR1, BRD2, KCNK9, SLC1A3, LRP2, FAM20B, LEO1, DSE, TCF12, DKK2, GPAT2, UBE2K, FCGRT, TENT5A, SLC29A1, BCL2L10, CDC25B,
GTF2A2, ESPN, MIR214, PPP1R42, PRDX1, PBX4, MAPK8IP2, SPZ1, MBD3L2, TEX12, ITGB1, FOXJ1, PROM1, KDM2B, GJC1, CPEB2, COG7, DAG1, NXF1, MYF5, SLC6A19, HAND1, ASIC2, SPINK2, FAM3B,
SLC26A6, AREG, AKAP1, SLC13A3, VRK1, STX1A, TTR, SLC34A1, CNOT7, FOS, SLC29A2, FBLL1, SYCE2, OSBPL5, AGPS, TLK2, KCNJ10, TOP3A, CDC6, SMC2, SLC39A8, SLCO4A1, EPB41L2, MIR1244-1, RIC3,
RPL10AP3, XPNPEP1, GFPT2, PINX1, FXYD1, P2RY2, HDAC1, TDRD7, ERBB2, ACVR1B, RUNX3, IHH, ARL4A, DNAJA1, PRP4K, P2RX3, HCN2, PAX6, PRND, COLEC12, COX6B2, CASP9, PLAT, VEZF1, RERE,
CLUH, EOMES, NRP2, ACTL7A, DNM2, ADCYAP1, WNK1, RPLP0, ATF7IP, PSMB1, SLC13A2, NR4A3, SLC2A9, CTTN, KCNE3, ACVR2B, FABP12, DHX38, GGA1, PCSK4, SUCLG2, CPSF1, NCAN, PIGP, H3C13,
H3C14, H3C15, TOP1, LDHB, KCNE2, CATSPER3, TH, TFAP2C, TAF7, HASPIN, TNNI3, LIG3, BAK1, NEDD4, TLK1, GLIPR1L1, SLC19A2, SLC26A4, PTH, LECT2, FXR1, SLC4A1, ANPEP, MRFAP1, STK4,
NEK1, CLNK, MCM8, B4GALT3, EIF4E, FLT1, NFIC, HFM1, B4GALT2, PAX4, RDH5, GTF2A1, KCNU1, SCN5A, PRSS37, VAMP1, SIX4, ZNF558, MTREX, SKIC2, MYOCD, FGF20, GJB3, DAB2, GPI,
GUSB, TAF1L, SCN2A, TRIP13, RANBP17, POTEF, HBA1, ATP6V1B2, GRM5, FGF17, GOLGA6B, GOLGA6A, SCNN1B, CBLL2, SH3GLB2, TDRD6, CNOT8, SLCO2B1, GRSF1, GPR12, INSR, CLCNKB, AQP4, SORD, RNF32-DT,
INCA1, TET2, SMO, GJB2, SLC22A1, KCNJ9, PRSS8, EREG, TSN, CCT5, TRHR, TRPV1, AGL, GFAP, SLC1A2, CLDN3, PHTF1, ATP1A1, CHRAC1, SLC17A5, EHMT2, NT5E, LEFTY2, RPL5, KLHL7,
SLC5A1, KNL1, BRCA1, GCNT1, SLC36A1, PEBP1, TAF5, PSME4, ETV2, KCNQ4, PKMYT1, MBD3L1, SERPINB6, CLCNKA, SUV39H1, SLC2A5, ZAR1L, HCN1, KCNB2, CHURC1, ITPR3, HSPA8, ENO2, SUN1, CCL2,
NR5A2, USP1, AGO2, BCHE, ATRX, RPS6KA2, BMPR2, SOAT1, CALCA, KCNA6, NPM3, AHSA1, KCNJ6, CCND3, AIFM1, CBX5, NFATC2IP, TBX3, RBM26, ASIC1, EIF4E1B, GPC3, MED28, ITPR1, THOC7,
RNASE1, CREB1, LEP, CACNA1B, SLX4, CNTROB, XPO7, ADAM5, ARHGAP1, OOSP1, EVL, NPR1, CCIN, CEP55, RYBP, NAV1, SLC12A7, NOTCH3, HORMAD1, PPP1CA, SCN1B, UCHL3, AGTR2, PLXNB1, SPRY2,
SLC16A7, AGTPBP1, TAL1, TNN, COG5, ADCY3, SOX5, APLP1, ATP11A, THOP1, SPINT2, SF3B2, FURIN, APPBP2, KLHL10, PAIP2B, ATP5PO, TFAM, DYRK1A, CIRBP, PTEN, CCDC141, SYT6, ZFPM2, SLC7A6,
BSND, SLC7A2, COL7A1, STMN1, CLCA4, TRIM14, COPB2, VSX1, CTF1, SLC5A8, GUCY2C, PACRG, ACHE, CENPB, PUM1, MFF, H3C7, H3C8, H3C4, H3C12, H3C11, TGFB2, H3C2, ATP6V0A1, POFUT1,
LY6K, LGMN, MDK, RBSN, CELF1, C1R, TRPV5, PTGS2, OTX2, STRIP2, SLC22A11, AQP6, NUP98, KCNC4, VPS72, CHEK1, AHSG, PAPOLA, LAMB2, SCUBE1, EMD, MAGEA3, SLC25A31, WFDC10A, SALL1,
CAD, CLCN1, ARHGAP17, KCNK5, RPL15, KRT7, SLC4A8, KERA, ZHX2, AQP9, SEMA3B, CHM, NLRX1, CHRD, SLC25A18, ITGB6, PAPOLB, INSL6, SLC15A1, VAPA, KIF11, RBPJL, PPP2R3B, APOC1, MRGBP,
ITGA2, WLS, MDC1, XRCC1, SRSF1, ANAPC10, UPF2, TERB1, STARD6, GCNT4, CLCA2, NMBR, GNAQ, ABCB8, PHF7, CYB561, NDN, OPRM1, CLCN3, H2AZ1, PRKD3, RGS4, TXN, CCT6B, DHX16,
SLC26A3, NRG1, MRAP, NOS3, MMP9, CYP7A1, CRISP1, NRP1, PANX1, SLC22A9, PENK, EHD4, MSL2, HDAC2, COA8, PFN4, PLEKHH1, GATA5, H3-5, CCDC33, BANF1, GJA4, NSF, ACTC1, TIE1,
ATP6V0D2, MARK2, ELOA3P, DHDDS, PLA2G1B, GDF11, DDX42, KCNV1, KCNK13, PRSS50, TRAF1, HSPA1A, PCYT1A, NHERF2, BDNF, KHDC1, BTNL2, FGF12, GTF3C1, H3C6, DDI2, INHBA, PGRMC1, HTR2C, MAGEA9B,
FXYD3, MAGEA9, TEKT4, MTFR1, IFITM3, ATP10A, SSX2IP, JAK2, SMC1A, SLC22A12, CYP11A1, CASP8, SNAP23, NKX2-2, SLC22A20P, CLDN7, SDC2, TEX15, LAMC3, KCNJ14, C11orf58, LYPD4, AGO1, SIN3A, CSN3,
BMPER, GAL3ST1, MYOG, CSNK2A2, RNF212, SLC12A1, MARCHF11, H3C3, H3C10, HOXC13, DMPK, HUWE1, PRKAR2B, XPO5, FDCSP, HYOU1, SLC12A3, ADAM20, KCNH5, TNFSF8, SSTR4, LYAR, EPHA4, MAPK3, H1-5,
IMPA1, CLCA1, SLC36A2, H3C1, JMY, SYCP2L, TEX19, NDUFAF3, PTPA, SLC12A6, SPATA7, UCHL5, SEPTIN5, GSN, SLC46A1, PFKP, RDX, ATIC, RHBG, TPTE2, SYP, KCNQ5, UBE2D2, GRM1, TRPV3,
KCNE4, PTER, CNGB3, LIN52, CDK19, ANKRD17, CMTM1, CCT8, TCP10L2, OAZ2, SPAG1, CHRNB1, ST13, MAP4K5, MAPK1, MCF2L, WNT7B, SGO1, RNF8, PAX3, COL1A1, TACR2, TET1, CDK18, NLRP9,
ZSCAN4, ISM2, HAT1, SYPL1, RBM47, FOXO3, CUL4A, YY1, FOXN3, SLC1A1, INTS10, GREM1, SELENOS, PFN1, STPG1, SLC22A2, PHF8, LIG1, SIX5, HLCS, ID4, SUV39H2, KCNC3, IGF1R, CEP135,
CNGA3, DCC, PICK1, TAF4B, ZNF473, SPDYE1, SPATA22, PHB1, ARPC3, KCNK3, SPACA4, EFNA4, KRT4, SLC7A7, CSNK2A1, DMWD, ALDH1A2, SLC16A3, TJP3, LSM14B, GRIK1, NECTIN3, PLA2G6, GAPDHS, EPHA8,
ISYNA1, FYN, PFN2, TRAM1, RGPD5, RGPD6, ST6GAL2, SLC20A1, NRG3, SMAD6, GGNBP2, AMER1, FGF16, PGF, DBI, IP6K1, KCNA10, FXYD7, GRK3, RHAG, RANBP1, TMEM184A, CUBN, ADAMTS1, ADAM21,
GCG, PATL2, CLPSL1, GH1, ACTRT3, REC8, TBPL2, SSTR3, RET, OSTM1, TAF1, SLC6A11, SPON1, AQP10, VLDLR, TFDP3, PRB3, EMB, IGFBP3, PPP2R1A, SLC26A7, MND1, RNF32, LYNX1, PKD2,
CCDC7, REL, ADRB2, SLC35A2, FGF23, TBX2, THOC5, RUNX1T1, MMP8, RALGPS2, EMX2, PCDHA3, ZNF331, SPTBN5, B4GALT1, GMNN, HSPA4L, HNF1B, TSACC, PKD2L1, KIF2C, KIF27, TRIM26, PTPN23, PLCB1,
DECR1, MSL3, MCFD2, TDRP, TCP10L3, SEM1, KCNJ8, ZXDB, RETREG1, PDHA1, RAN, NLRP7, CYLC2, AQP11, SP1, CNR1, DUSP15, ACAN, SEC22A, CCNE1, CPSF2, SLC5A4, P2RX7, SPANXD, PRMT7,
HES2, BAZ1A, INSL4, ZFP57, OOEP, DNALI1, STON1, CD63, H1-4, SLC17A3, SLC11A2, MT2A, SLC51B, PMP2, PLAU, SYMPK, ZSCAN12, MRE11, U2AF1, SYCE1, POU3F1, CTAG1A, MSH3, KCNC2, DBT,
SLC16A4, KCNK10, LGALS4, ERMP1, DRC5, LCAT, ANO1, RPS8, TUBA1B, BTC, RD3, VDR, RBM10, FZD1, SV2C, HELT, ELAVL2, SH3BP5, SBF1, TJP2, C1S, AMN, SLC2A6, CER1, CTAG1B,
CNGA4, CDC16, SUN3, SCP2, SLC6A4, BLOC1S2, TOP2B, ERG, IP6K2, ST3GAL5, HSPA9, SLC38A2, SOX30, NIPBL, GRIA4, PPP1R10, GJA5, CABYR, SLC51A, XRN1, KCNAB2, RIPK4, WSB2, CRYAA, GNRHR,
ANKRD26, GHR, SLC7A4, ZW10, ZNF830, NEDD1, TSR2, KLK11, GRPR, HNF4A, MYO6, SH2D2A, JMJD1C, POSTN, CDH11, SLC16A10, GALNT10, YY2, TMF1, SLAIN1, VCX, CST4, GRB2, VPS11, SMARCA5,
MTMR2, GRIP2, ABCB9, SLC22A7, PAQR7, RBPMS2, TXNDC9, ASMTL, POMGNT1, SDR39U1, MBD4, VCX2, TRIM28, DVL3, RAD54L2, ESCO2, ALPK3, SLC7A8, FETUB, SLC14A2, CDK16, ULK3, FADS2, CRAT, CPEB3,
LMO2, SLC10A5, SLC29A3, VDAC2, HNRNPK, NUP153, SLC26A1, RUSC2, KCNH1, OLIG2, PTPN3, AGK, NDC80, ANXA1, VCX3B, ENPP2, IL1R1, CLCN6, FIGNL1, TGFBR1, DDX1, HEY2, NME7, HOXA1, TM9SF2
